GO term: translational termination
Species: Xenopus tropicalis
Database: Gene Ontology annotations
Description: The process resulting in the release of a polypeptide chain from the ribosome, usually in response to a termination codon (UAA, UAG, or UGA in the universal genetic code).
Identifier: GO:0006415
Synonyms: translation termination; translational complex disassembly
Parent terms: is a protein-containing complex disassembly; part of translation
Child terms with annotated genes: cytoplasmic translational termination (1); mitochondrial translational termination (3)
Aspect: biological process
Evidence codes: IBA biological aspect of ancestor; IEA electronic annotation

Genes annotated directly (3):
- gspt1 (G1 to S phase transition 1): involved in, IBA
- hemk1 (HemK methyltransferase family member 1): involved in, IBA
- abce1 (ATP binding cassette subfamily E member 1): involved in, IBA

Genes annotated directly: acts upstream of or within, IEA (5):
mrpl58, mtrfr, etf1, mtrf1, mtrf1l
